mitochondrial protein quality control
Rattus norvegicus, Gene Ontology annotations

The chemical reactions and pathways resulting in the breakdown of misfolded proteins in the mitochondrion, which are targeted for degradation.

Identifier: GO:0141164
Parent terms: is a protein quality control for misfolded or incompletely synthesized proteins
Aspect: biological process
Evidence codes: IEA electronic annotation; ISO sequence orthology; ISS sequence or structural similarity

Genes annotated directly (5):
- Afg1l (AFG1 like ATPase): involved in, ISO
- Afg3l2 (AFG3 like matrix AAA peptidase subunit 2): involved in, IEA; ISO
- Oxa1l (OXA1L mitochondrial inner membrane insertase): involved in, IEA; ISO
- Proca1 (protein interacting with cyclin A1): involved in, ISS
- Tmem126a (transmembrane protein 126A): involved in, ISS; IEA; ISO
